Organism: Homo sapiens
Source: ChEA3 tissue library, muscle
Content: genes co-expressed with the factor in samples of this tissue

Co-expressed genes (300):
SMAD5, AQR, PDS5A, ZZZ3, GABPA, MIB1, SMARCAD1, RLIM, SF3B1, TASOR, FNDC3A, MATR3, ATF2, ATP11B, MIS18BP1, ZNF12, UBXN7, CTDSPL2, TCF12, VPS54, CAND1, RBM27, KCTD3, MAN1A2, PIKFYVE,
NUDT21, RBM39, XPO1, ACAP2, ZNF451, APAF1, WDR48, VIRMA, CMTR2, PKN2, CCNT1, BBX, SMARCA5, WAPL, BCLAF1, COG3, LRRC58, WASHC4, PHF14, LEMD3, WDR36, FUBP1, G3BP1, PPP4R3A, PTAR1,
PRKD3, SET, PRPF40A, UBA6, ZDHHC17, TOPBP1, APPBP2, MOB1A, TNPO1, EXOC5, RLF, POT1, DHX15, MAGI3, CSNK1G3, ETNK1, KLHL9, AEBP2, WDR75, RO60, DNAJB14, ZNF644, RBM12, CCNT2, NUFIP2,
ITCH, AKAP10, ZMYM4, SUDS3, EPC2, MIER3, DCP2, ZBTB41, CTNNB1, N4BP2, CCDC88A, MEX3C, TRIM33, CEP57, ZDHHC20, CNTRL, CREB1, SMCHD1, STAG1, BRWD3, MED23, ATM, SMC6, GNB4, ZMYM1,
TOPORS, KLHL11, PJA2, ATR, TBL1XR1, KIF20B, MARCHF7, PHIP, OTULIN, CEP120, NBN, SRBD1, ZNF654, ZFYVE16, SLC71A1, ZNF260, KDM5A, SUV39H2, FOXN2, SPRED1, GMPS, DYNC2H1, GLCE, TOP2B, KBTBD6,
HNRNPLL, ETAA1, INTS2, UTP20, PDS5B, CEP192, EIF3E, PRKDC, KIF2A, PPP4R2, R3HCC1L, GDI2, ZNF84, ERCC6L2, ZNF484, TAF2, BTAF1, ARID4B, RALGPS2, CCDC14, HEATR1, ARHGAP12, DHX40, CEP97, SPIN1,
RAB3GAP2, PIK3CA, RPS6KC1, ZNF624, DCAF17, ZNF184, SPATA6, TGS1, ZBTB1, ZNF148, GNAI3, MSH6, SOCS4, CAPRIN1, AHCTF1, DENND4C, PBRM1, SRSF1, TCF20, LIN7C, TPR, PRMT9, WRN, TRIP12, ADAM17,
U2SURP, TP53BP1, NUP155, BAZ1B, TRA2B, UHRF2, TRUB1, XRN2, SREK1, SMU1, ARFGEF1, G2E3, EXOC1, PTPRG, NUP58, TRMT5, CPSF6, DMXL1, NPHP3, CHD8, ZNF292, LRP6, RYK, NSD3, SCLT1,
NET1, HEATR5B, DNAJC13, CDC42, PAFAH1B2, GOPC, ALMS1, PTBP3, ZNF286A, ZSCAN12, PTEN, NRAS, LIN54, PPP4R3B, XRCC5, FAM76B, TRPM7, ANKRD13C, POLI, RAPGEF6, ZNF614, PUM2, NUP54, WDR35, THOC2,
CEP295, ZC3H11A, YES1, PRPF39, MAPK1, CHML, ASPM, MAN2A1, PDZD8, SNX14, CENPE, SACM1L, EEIG2, LRRCC1, DMTF1, DDX3X, GAS2L3, DOCK1, CLTC, RBAK, KNTC1, TMPO, WDHD1, SYNCRIP, LHFPL2,
PHF3, NCBP1, AGPS, AZIN1, TM9SF3, MON2, SRPK2, NFXL1, TNKS, ATP7A, UBTD2, ASB7, ZNF189, KIF15, BNIP2, HNRNPH1, BACH1, TBC1D5, NPAT, ACSL3, SENP1, TEX10, NUP50, DHX9, EIF2AK2,
YOD1, PIK3C2A, ARRDC3, CFAP97, RBPJ, HPS3, RANBP2, GNA13, CHD9, LRBA, SIKE1, ZBTB10, FKTN, CHD1, SS18, LMBR1, SBNO1, HNRNPR, NAA15, INTS8, PIK3R4, STT3B, BRCA2, CEP162, WDR11

Transcription factor: SP3 (Sp3 transcription factor)
